# Upper limb muscle weakness

Organism: Homo sapiens
Source: Human Phenotype Ontology gene annotations

Weakness of the muscles of the arms.

Genes with this phenotype in their diseases (93):
- NEFL (neurofilament light chain): Autosomal dominant Charcot-Marie-Tooth disease type 2E (ORPHA:99939, very frequent)
- SPTAN1 (spectrin alpha, non-erythrocytic 1): neuronopathy, distal hereditary motor, autosomal dominant 11 (OMIM:620528, 2/2); spastic paraplegia 91, autosomal dominant, with or without cerebellar ataxia (OMIM:620538, 4/5)
- GLT8D1 (glycosyltransferase 8 domain containing 1): Amyotrophic lateral sclerosis (ORPHA:803, frequent)
- TBK1 (TANK binding kinase 1): Amyotrophic lateral sclerosis (ORPHA:803, frequent)
- NF2 (NF2, moesin-ezrin-radixin like (MERLIN) tumor suppressor): Meningioma (ORPHA:2495, occasional)
- GYG1 (glycogenin 1): Glycogen storage disease with severe cardiomyopathy due to glycogenin deficiency (ORPHA:263297, frequent)
- HEXB (hexosaminidase subunit beta): Sandhoff disease, adult form (ORPHA:309169, frequent)
- SMO (smoothened, frizzled class receptor): Meningioma (ORPHA:2495, occasional)
- MATR3 (matrin 3): Amyotrophic lateral sclerosis (ORPHA:803, frequent)
- AKT1 (AKT serine/threonine kinase 1): Meningioma (ORPHA:2495, occasional)
- POU3F4 (POU class 3 homeobox 4): Xq21 microdeletion syndrome (ORPHA:1435, occasional)
- RAB3A (RAB3A, member RAS oncogene family): Spinocerebellar ataxia 52 (OMIM:621535, 1/14)
- MT-ATP6 (mitochondrially encoded ATP synthase 6): Familial infantile bilateral striatal necrosis (ORPHA:225154, occasional)
- TERT (telomerase reverse transcriptase): Meningioma (ORPHA:2495, occasional)
- CYP7B1 (cytochrome P450 family 7 subfamily B member 1): Autosomal recessive spastic paraplegia type 5A (ORPHA:100986, very rare); hereditary spastic paraplegia 5A (OMIM:270800, 4/16)
- LRP12 (LDL receptor related protein 12): Amyotrophic lateral sclerosis (ORPHA:803, frequent); amyotrophic lateral sclerosis type 28 (OMIM:620452, 2/10)
- FIG4 (FIG4 phosphoinositide 5-phosphatase): Amyotrophic lateral sclerosis (ORPHA:803, frequent)
- MORC2 (MORC family CW-type zinc finger 2): Autosomal dominant Charcot-Marie-Tooth disease type 2Z (ORPHA:466768, frequent)
- ANG (angiogenin): Amyotrophic lateral sclerosis (ORPHA:803, frequent)
- DST (dystonin): congenital myopathy 29 (OMIM:621510, 1/1)
- CHCHD10 (coiled-coil-helix-coiled-coil-helix domain containing 10): Amyotrophic lateral sclerosis (ORPHA:803, frequent)
- GALC (galactosylceramidase): Late-infantile/juvenile Krabbe disease (ORPHA:206443, occasional); Adult Krabbe disease (ORPHA:206448, occasional)
- UNC13A (unc-13 homolog A): Amyotrophic lateral sclerosis (ORPHA:803, frequent)
- ARHGAP19 (Rho GTPase activating protein 19): Charcot-Marie-Tooth disease type 2KK (OMIM:621466, 1/1)
- SQSTM1 (sequestosome 1): Amyotrophic lateral sclerosis (ORPHA:803, frequent)
- PFN1 (profilin 1): Amyotrophic lateral sclerosis (ORPHA:803, frequent)
- FUS (FUS DNA/RNA binding protein): Amyotrophic lateral sclerosis (ORPHA:803, frequent)
- DCTN1 (dynactin subunit 1): Amyotrophic lateral sclerosis (ORPHA:803, frequent)
- KIF5A (kinesin family member 5A): hereditary spastic paraplegia 10 (OMIM:604187, 2/4)
- IGHMBP2 (immunoglobulin mu DNA binding protein 2): Charcot-Marie-Tooth disease axonal type 2S (OMIM:616155, 15/15)
- PDXK (pyridoxal kinase): neuropathy, hereditary motor and sensory, type VIc, with optic atrophy (OMIM:618511, 5/5)
- GARS1 (glycyl-tRNA synthetase 1): Distal hereditary motor neuropathy type 5 (ORPHA:139536, frequent); neuronopathy, distal hereditary motor, type 5A (OMIM:600794); Charcot-Marie-Tooth disease type 2D (OMIM:601472)
- SBF1 (SET binding factor 1): Charcot-Marie-Tooth disease type 4B3 (OMIM:615284, 3/3)
- PIK3CA (phosphatidylinositol-4,5-bisphosphate 3-kinase catalytic subunit alpha): Meningioma (ORPHA:2495, occasional)
- PIEZO2 (piezo type mechanosensitive ion channel component 2): arthrogryposis, distal, with impaired proprioception and touch (OMIM:617146, 5/8)
- NUP54 (nucleoporin 54): Familial infantile bilateral striatal necrosis (ORPHA:225154, occasional)
- BSCL2 (BSCL2 lipid droplet biogenesis associated, seipin): Distal hereditary motor neuropathy type 5 (ORPHA:139536, frequent)
- SCYL2 (SCY1 like pseudokinase 2): Neurogenic arthrogryposis multiplex congenita (ORPHA:1143, frequent)
- REEP1 (receptor accessory protein 1): Distal hereditary motor neuropathy type 5 (ORPHA:139536, frequent)
- SPART (spartin): Autosomal recessive spastic paraplegia type 20 (ORPHA:101000, frequent)
- TUBA4A (tubulin alpha 4a): spastic ataxia 11, autosomal dominant (OMIM:621226, 2/11)
- ADAR (adenosine deaminase RNA specific): Familial infantile bilateral striatal necrosis (ORPHA:225154, occasional)
- SMARCB1 (SWI/SNF related BAF chromatin remodeling complex subunit B1): Meningioma (ORPHA:2495, occasional)
- PDGFB (platelet derived growth factor subunit B): Meningioma (ORPHA:2495, occasional)
- UBQLN2 (ubiquilin 2): Amyotrophic lateral sclerosis (ORPHA:803, frequent)
- FGD4 (FYVE, RhoGEF and PH domain containing 4): Charcot-Marie-Tooth disease type 4H (OMIM:609311)
- PRPH (peripherin): Amyotrophic lateral sclerosis (ORPHA:803, frequent)
- ZFYVE26 (zinc finger FYVE-type containing 26): Kjellin syndrome (ORPHA:100996, frequent)
- SH3TC2 (SH3 domain and tetratricopeptide repeats 2): Charcot-Marie-Tooth disease type 4C (OMIM:601596)
- ATXN2 (ataxin 2): Amyotrophic lateral sclerosis (ORPHA:803, frequent)
- KLC4 (kinesin light chain 4): early-childhood-onset neurodegeneration with retinitis pigmentosa, sensorineural hearing loss, and demyelinating peripheral neuropathy (OMIM:621129, 1/1)
- B4GALNT1 (beta-1,4-N-acetyl-galactosaminyltransferase 1): hereditary spastic paraplegia 26 (OMIM:609195, 2/15)
- VHL (von Hippel-Lindau tumor suppressor): Von Hippel-Lindau disease (ORPHA:892, occasional)
- CHRNA1 (cholinergic receptor nicotinic alpha 1 subunit): myasthenic syndrome, congenital, 1A, slow-channel (OMIM:601462, 4/4)
- SOD1 (superoxide dismutase 1): Amyotrophic lateral sclerosis (ORPHA:803, frequent)
- ANXA11 (annexin A11): Amyotrophic lateral sclerosis (ORPHA:803, frequent)
- INPP4A (inositol polyphosphate-4-phosphatase type I A): neurodevelopmental disorder with growth impairment, quadriparesis, and poor or absent speech (OMIM:621354, 16/25)
- CCND1 (cyclin D1): Von Hippel-Lindau disease (ORPHA:892, occasional)
- VAPB (VAMP associated protein B and C): Amyotrophic lateral sclerosis (ORPHA:803, frequent); Autosomal dominant adult-onset proximal spinal muscular atrophy (ORPHA:209335, occasional)
- SUFU (SUFU negative regulator of hedgehog signaling): Meningioma (ORPHA:2495, occasional)
- NEK1 (NIMA related kinase 1): Amyotrophic lateral sclerosis (ORPHA:803, frequent)
- COL25A1 (collagen type XXV alpha 1 chain): Neurogenic arthrogryposis multiplex congenita (ORPHA:1143, frequent)
- DAO (D-amino acid oxidase): Amyotrophic lateral sclerosis (ORPHA:803, frequent)
- OPTN (optineurin): Amyotrophic lateral sclerosis (ORPHA:803, frequent)
- CFAP410 (cilia and flagella associated protein 410): Amyotrophic lateral sclerosis (ORPHA:803, frequent)
- SMARCE1 (SWI/SNF related BAF chromatin remodeling complex subunit E1): Meningioma (ORPHA:2495, occasional)
- TARDBP (TAR DNA binding protein): Amyotrophic lateral sclerosis (ORPHA:803, frequent)
- NDC1 (NDC1 transmembrane nucleoporin): neurodevelopmental disorder with achalasia, polyneuropathy, and alacrima (OMIM:621328, 2/2)
- GDAP1 (ganglioside induced differentiation associated protein 1): Charcot-Marie-Tooth disease recessive intermediate A (OMIM:608340, 3/5)
- LMNA (lamin A/C): Charcot-Marie-Tooth disease type 2B1 (OMIM:605588); congenital muscular dystrophy due to LMNA mutation (OMIM:613205, 5/5)
- MPZ (myelin protein zero): Charcot-Marie-Tooth disease type 2I (OMIM:607677); Charcot-Marie-Tooth disease dominant intermediate D (OMIM:607791)
- EGR2 (early growth response 2): Charcot-Marie-Tooth disease type 1D (OMIM:607678); Charcot-Marie-Tooth disease type 4E (OMIM:605253)
- NUP62 (nucleoporin 62): Familial infantile bilateral striatal necrosis (ORPHA:225154, occasional)
- TRAF7 (TNF receptor associated factor 7): Meningioma (ORPHA:2495, occasional)
- CFL2 (cofilin 2): nemaline myopathy 7 (OMIM:610687, 2/2)
- HNRNPA1 (heterogeneous nuclear ribonucleoprotein A1): Amyotrophic lateral sclerosis (ORPHA:803, frequent)
- CCNF (cyclin F): Amyotrophic lateral sclerosis (ORPHA:803, frequent)
- VCP (valosin containing protein): Amyotrophic lateral sclerosis (ORPHA:803, frequent)
- GLE1 (GLE1 RNA export mediator): Amyotrophic lateral sclerosis (ORPHA:803, frequent)
- CHMP2B (charged multivesicular body protein 2B): Amyotrophic lateral sclerosis (ORPHA:803, frequent)
- SPG7 (SPG7 matrix AAA peptidase subunit, paraplegin): Spastic paraplegia type 7 (ORPHA:99013, occasional); hereditary spastic paraplegia 7 (OMIM:607259, 3/39)
- ERGIC1 (endoplasmic reticulum-golgi intermediate compartment 1): Neurogenic arthrogryposis multiplex congenita (ORPHA:1143, frequent)
- TAF15 (TATA-box binding protein associated factor 15): Amyotrophic lateral sclerosis (ORPHA:803, frequent)
- ERBB4 (erb-b2 receptor tyrosine kinase 4): Amyotrophic lateral sclerosis (ORPHA:803, frequent)
- SGCG (sarcoglycan gamma): Gamma-sarcoglycan-related limb-girdle muscular dystrophy R5 (ORPHA:353, frequent)
- YARS1 (tyrosyl-tRNA synthetase 1): Charcot-Marie-Tooth disease dominant intermediate C (OMIM:608323)
- BAP1 (BRCA1 associated deubiquitinase 1): Meningioma (ORPHA:2495, occasional)
- NEFH (neurofilament heavy chain): Charcot-Marie-Tooth disease axonal type 2CC (OMIM:616924, 3/4); Amyotrophic lateral sclerosis (ORPHA:803, frequent)
- SEPTIN9 (septin 9): Neuralgic amyotrophy (ORPHA:2901, very frequent)
- MTRFR (mitochondrial translation release factor in rescue): Combined oxidative phosphorylation defect type 7 (ORPHA:254930, occasional); Autosomal recessive spastic paraplegia type 55 (ORPHA:320375, frequent)
- TREM2 (triggering receptor expressed on myeloid cells 2): Amyotrophic lateral sclerosis (ORPHA:803, frequent)
- DNMT3B (DNA methyltransferase 3 beta): facioscapulohumeral muscular dystrophy 4 (OMIM:619478)
- TFG (trafficking from ER to golgi regulator): Hereditary motor and sensory neuropathy, Okinawa type (ORPHA:90117, very frequent)

Genes in whose patients this phenotype was looked for and not seen (3):
- BAG3 : Charcot-Marie-Tooth disease axonal type 2JJ (OMIM:621095, 0/1)
- ERLIN2 (ER lipid raft associated 2): spastic paraplegia 18a, autosomal dominant (OMIM:620512, 0/5)
- FARS2 (phenylalanyl-tRNA synthetase 2, mitochondrial): hereditary spastic paraplegia 77 (OMIM:617046, 0/8)

Further genes annotated to more specific terms (79):
ABCD3, ACTA1, ADSS1, ANO5, ATP1A2, BAG3, BIN1, CACNA1A, CADM3, COQ7, COX18, CPOX, CRPPA, DDHD2, DNM2, DUX4, DUX4L1, DYSF, EMD, FBLN5, FBXO38, FHL1, FLNC, FRG1, GIPC1,
GMPPB, GNB4, HARS1, HK1, HMBS, HMGCR, HSPB3, HSPB8, JAG1, JAG2, JPH1, KY, LAMA2, LDB3, LIPE, LPIN1, MFN2, MLIP, MME, MT-CO1, MT-CO3, MTMR14, MUSK, MYF6, NDRG1,
NOTCH2NLC, NUTM2B-AS1, OBSCN, PLOD1, POMT1, PPOX, PRRT2, RILPL1, RTN2, RYR1, SBF2, SCN1A, SLC12A6, SMCHD1, SMPX, SNUPN, SORD, SPG11, SPTLC2, SYNE1, SYNE2, TCAP, TIA1, TMEM43, TNR,
TRPV4, TTN, VWA1, WARS1

Identifier: HP:0003484
Synonyms: Decreased arm strength; Weak arm
Parent terms: is a Limb muscle weakness
Child terms with annotated genes: Distal upper limb muscle weakness (56); Proximal upper limb muscle weakness (56); Wrist drop (8)
